Organism: Nakaseomyces glabratus CBS 138
Source: Gene Ontology annotations
Aspect: molecular function
Evidence codes: IEA electronic annotation

Genes annotated directly (2):
- CAGL0H05753g: enables, IEA
- CAGL0G03883g: enables, IEA

GO term: misfolded protein binding
Binding to a misfolded protein.
Identifier: GO:0051787
Parent terms: is a protein binding
